# X chromosome located dosage compensation complex, transcription activating

Organism: Drosophila melanogaster
Source: Gene Ontology annotations
Aspect: cellular component
Evidence codes: IDA direct assay; IPI physical interaction; NAS non-traceable author statement

An RNA-protein complex localized to the X chromosome of males where it is required for the hyper-transcriptional activation of the X chromosome. An example of this is found in Drosophila melanogaster.

Genes annotated directly (8):
- JIL-1 (JIL-1 kinase): part of, IPI with msl-2 PMID:10831604; IPI with msl-1 PMID:10831604; IPI with msl-3 PMID:10831604
- lncRNA:roX1 (long non-coding RNA on the X 1): part of, IDA PMID:10679323
- lncRNA:roX2 (long non-coding RNA on the X 2): part of, IDA PMID:10679323
- mle (maleless): part of, NAS PMID:10648226; IDA PMID:10679323; IDA PMID:11014199; IDA PMID:26545078
- mof (males absent on the first): part of, NAS PMID:10648226; IDA PMID:10679323; IDA PMID:11014199; IDA PMID:18510926; 2 more
- msl-1 (male-specific lethal 1): part of, NAS PMID:10648226; IDA PMID:10679323; IDA PMID:11014199; IDA PMID:18510926
- msl-2 (male-specific lethal 2): part of, NAS PMID:10648226; IDA PMID:10679323; IDA PMID:11014199; IDA PMID:18724933; 1 more
- msl-3 (male-specific lethal 3): part of, NAS PMID:10648226; IDA PMID:10679323; IDA PMID:11014199; IDA PMID:18510926

Identifier: GO:0016456
Parent terms: is a dosage compensation complex; is a ribonucleoprotein complex; part of X chromosome
